# bile duct disease

Organism: Homo sapiens
Source: Rat Genome Database disease ontology annotations
Further genes annotated only to more specific terms: 2752
Evidence codes: EXP inferred from experiment; IEP expression pattern

A biliary tract disease located in one or more bile ducts.

Genes annotated directly (3):
- F3 (coagulation factor III, tissue factor): IEP PMID:21037076
- FECH (ferrochelatase): EXP from CTD PMID:10464147
- MAGEE1 (MAGE family member E1): EXP from CTD PMID:30515189

Identifier: DOID:4138
Synonyms: bile duct diseases; bile duct disorder; disorder of bile duct
Parent terms: is a biliary tract disease
Child terms with annotated genes: Caroli syndrome (1); cholestasis (367); biliary atresia (21); common bile duct disease (9); fascioliasis (2); choledochal cyst (8); Bile Duct Neoplasms (2438); Cholangiofibrosis (5); cholangitis (32)
